Organism: Mus musculus
Source: DIANA-TarBase v9

Targets supported by HITS-CLIP (895):
Ppig, Gramd2b, Dnmt1, Setx, Slc39a4, Pde4d, Mtbp, Nfic, Tspan9, Npc1, Rock1, Fubp3, Bltp2, Dcaf8, U2af2, Slc35b3, Casd1, Pgap1, Nup205, Svil, Celf2, Msl3, Filip1l, Fbxl14, Cdkn1b,
Dip2a, 2310057M21Rik, Hint2, BC005537, Klhl15, Eps15, Fbxo28, Lratd2, Dnaaf9, Fndc3a, Uhrf2, Atp2b4, Nfatc1, Hnrnpll, Zfp644, Ckap5, Acsl4, Nucks1, Bach1, mt-Co1, Orc4, Fbxo38, Bmp2k, Tut7, Atrn,
Itgav, Ppp1r7, St18, Arih1, Zfp937, Msl2, Stxbp5, Ints2, Rfx5, Pafah1b3, Rfx3, Rab18, Bhlhe41, Iqgap1, Zup1, Nfya, Coq9, Cdk6, Sec24c, Luc7l2, Zfp800, Gpr132, Slc25a36, Sh3pxd2a, Rnf145,
Uty, Limk1, Bcl11b, Ddx1, Tom1l2, Zfp275, Hif1an, Haus6, Cstf2, Rpp40, Wdr75, Crebzf, Cd81, Mxd1, Ppp1r12a, Fbxl20, Sharpin, Nsd3, Ostm1, Cxcr4, Plagl2, Gucy1a1, Clk4, Tubgcp3, Zeb2,
Galnt6, Hnrnpdl, Cnot6l, Uqcrc2, Cert1, L3mbtl3, Arhgdib, Ankib1, B230219D22Rik, Pip5k1b, Kat6a, Gtf2h1, Kdm5a, Cog5, Elf4, Tec, Txndc17, Peli1, Mettl16, Scarb2, Polr1b, Capza2, Rab12, Ammecr1l, Zfp52,
Tcf4, Hif1a, Pdcd4, Acsl3, Fem1b, Fam3c, Ifi27, Ttc21b, Ppp3cc, Epc2, Ldlr, Abhd2, Cdk14, Gtf3c2, Exoc2, Actr3, Gpatch8, Gsk3b, Prkar1a, Tram1, Rap1a, Dnph1, Tmem106b, Rrm1, Gm20503,
Rps6ka3, Nfia, Atxn1l, Bbx, Fbxw2, Lnpk, Irf2bp2, Ksr1, Icos, Cd3e, Rab11a, Psme4, Nipbl, Hivep2, Serpinb6b, Ddx10, Snx5, Il2rb, Fli1, Rnf24, Hipk1, Mastl, Dop1a, Gata3, Ankrd52,
Gpr18, Ppme1, Papolg, Maff, Ttc17, Plk2, Hcfc1, Lemd3, Trappc10, Prkdc, Sec63, Kdm6a, Dmxl1, Notch2, Dnajc18, Zhx3, Ncoa3, Preb, Reep1, Brap, Arfgef1, Mtf1, Laptm5, Scfd1, Apeh,
Dock11, Tet3, Rps3, Slc25a32, Rbbp6, Fanci, Mast2, Setd2, Atrx, Pura, Cops2, Mdm4, Ncoa7, Paxip1, Nptn, Gpr183, Cdk13, Itsn2, Pigk, Arhgap15, Slc5a3, Gabpb2, Fam8a1, Hp1bp3, Glod4,
Abca1, Eif4a1, Slc6a6, Zik1, Rft1, Med7, Zfp954, Nub1, Atad2b, Pdk3, Hps1, Ppp1r35, Ngdn, Sqstm1, Phf6, Runx1, Apbb2, Rnf11, Smg1, Zfp871, Kif23, Polr3g, Utf1, Ino80d, Med21,
Dpysl2, Ago1, Vps39, Susd6, Arl2bp, Pex19, Rnf220, Clspn, Pdap1, Pak2, Pitpnb, Akap11, Ncapd2, Fbxo33, Hipk3, Senp6, Eloa, Dhx9, AI837181, Rnf34, Rnf103, Rad51b, Cgrrf1, Yme1l1, Malt1,
Pdcd6ip, Slf1, Sacm1l, Utrn, Gan, Mybl1, Ube2b, Cnot6, Maip1, Stim2, Herc2, Osbpl8, Rel, Sertad2, Brip1, Kdm2a, Gimap3, Zfc3h1, Tmem68, Acap1, Elk3, Wdr20, N4bp1, Mbtd1, Exoc6,
Fam78a, Tmem65, Stk10, Gdi2, Fxr1, Lpgat1, Map4, Ccnt1, Plk1, Fubp1, Ints6, Kctd20, Kbtbd2, Lman2, Pkd1, Nr4a2, Rapgef6, Chuk, Arnt, Rora, Ipo7, Exoc5, Ncoa2, Bcl11a, Dnajc3,
Cd84, Sesn3, Camk2n1, Adam9, Hdac4, Rbm39, Zzef1, Wdr26, Spin4, Slc4a7, Skic3, Mbnl2, Usp49, Slc17a6, Podnl1, Ppp1r21, Vim, Smc4, Ssr1, Dcun1d3, Bltp1, Pum1, E2f2, Ppil4, Usf3,
Chd1, Amn1, Ppp1cb, Spag9, Gnai2, Diaph2, R3hcc1l, Specc1, Ddx3x, Prdm16, Id2, Tut4, Stk39, Jmy, Sp3, Rhobtb1, Sh3kbp1, Psmd2, Naa25, Ccnl2, Atad2, Trps1, Rad50, Sec22b, Mcu,
Ppp3ca, Celf1, Cenpx, Agfg1, Chd2, Fryl, Purb, Xpnpep1, Wdr82, Krit1, Slc25a51, Mrpl13, Snupn, Mrpl30, Tnrc6c, Klf3, Stk40, Zer1, Ctc1, Ppp4r3b, Akap9, Cramp1, Htt, Gm35315, Ubr3,
Rimoc1, Kpna3, Emc2, Gsr, Zbtb37, Baz2b, Parp8, Baz1b, Tmcc1, Cd180, Prkch, Tbc1d31, Slc48a1, Hcfc2, Pcx, Ppp1r3b, E2f7, Crtc3, Btbd7, Pja2, H1f0, Relch, Med14, Ncaph, Kcnj2,
Naa50, Parg, Rcor3, Smarca2, Atf6b, Chek2, Nup88, Herc1, Ywhaq, Scaf11, Jag1, Clcn3, Inafm2, Map3k12, Mnt, Wnk1, Ficd, Nfatc3, Taf9b, Tfrc, Per1, Hnrnpul1, Nup98, Ankfy1, Usp15,
Pgd, Dnah8, Ddhd1, Serinc1, Wdr1, Adarb1, Rbm38, Cdc7, G6pdx, Znrf2, Itch, Clptm1, Ccnd2, Myo18a, Ankhd1, Spdl1, Yipf6, Mboat1, Vps4b, Hltf, Msi2, Gtpbp4, Ahcyl1, Hnrnpl, Fmnl3,
Slc16a10, Irgm1, Cpne1, Cap1, Mbip, Fam120a, Helz, Fbxo21, Lgals8, Appl1, Nceh1, Socs5, Nufip2, Rtn4, Slc7a1, Utp20, Shprh, Serbp1, Fhip2a, Cops3, Ubl3, Anapc1, Nhlrc3, Rab21, Pigg,
Snx13, Arid4a, Tapbpl, Prpf4b, Pnrc1, Ndufa6, Tgfbr1, Secisbp2l, Prrc2c, Sorl1, Pptc7, Sgms1, Cep83, Taok3, Bora, Dusp2, Cnot1, Slc25a12, Ppp1ca, Tpm4, Sbno1, Usp34, Brwd3, Kif5b, Zxdb,
Ttc3, Ube2a, Rab1a, Usp31, Snip1, Usp4, Mfap3, Trip12, Vps52, Vps54, Ercc6, Septin7, Crtc2, Tbc1d14, Eea1, Nlrp3, Reep3, Tmem131, Ndufs5, Maml1, Slc10a7, Mrpl44, Abcb8, Hexim2, Klhl28,
Tfg, Klhl24, Epc1, Cytip, Tnrc18, Heatr5b, Ccnh, Atr, Ppp2r5e, Nsmce1, Ndel1, Srsf7, Kat5, Lnpep, Hnrnpr, Tasor, Riok3, Stom, Slc30a5, Smc2, Copg2, Cyth3, Zdhhc6, Atf2, Mcm3,
Sp1, Zfp770, Rasa2, Clic1, Hook3, Atp6v1h, Eif5, Anapc2, Plekhm2, Il4ra, Psmc6, Eif3a, Tob1, Mpeg1, Prpf8, Mrps22, Klhl22, Ccna2, Kmt2a, Sltm, Marchf7, Inpp4a, Prkag2, Klf7, Virma,
B4galt6, Zbtb7a, Kansl1l, Cltc, Synj2bp, Mtmr4, Mpv17, Mrps15, Nfix, Apba1, Arid4b, Diaph1, Lonp2, Rictor, Rttn, Eci2, Rnf146, Rb1cc1, Birc6, Mga, Elmo1, Ddx5, 9530068E07Rik, Ms4a4b, Gosr1,
Gpd2, Acod1, Dcaf1, Ssh1, Socs1, Abce1, Slc35a5, Ogt, A430005L14Rik, Junb, Itga4, Azin1, Csrnp1, Atg16l1, Uhmk1, Pink1, Ndufs2, Picalm, Mki67, Rlim, Hnrnpk, Ensa, Ccnj, Sema4b, Ube2g1,
Zfp367, Sec24a, Gtf2e2, Adgrl1, Pgrmc2, Jak1, Pot1a, Ubn2, Rasd1, Crls1, Man1a, Nsun6, Mapk6, Rspry1, Arid5b, Cdc37l1, Pom121, Dram2, Ranbp2, Rasl11b, Sdad1, Larp4b, Synj1, Arhgdia, Ccdc186,
Plxnb2, Ctdspl2, Ryk, Cyp20a1, Ap1g1, Gse1, Zbtb6, Tardbp, Map3k1, Arhgap1, Copb1, Sel1l, Tnks2, Kmt5b, Stat3, Dcbld2, Lpxn, Ranbp9, Kctd12, Foxj3, Wee1, Thra, Il12rb2, Ctcf, Gatad2b,
Nrbp1, Mapk1, Khdc4, Nipsnap3b, Rasgrp1, Yes1, Sptbn1, Cds2, mt-Cytb, Smad7, Cblb, Bsg, Gnl3l, Csnk1a1, Nsd1, Erbin, Uxs1, Wdr37, Pogz, Cdt1, Eif4e3, Kras, Fam91a1, Sh3bp5, Nap1l4,
Dmac1, Klf6, Cbx6, Dcaf10, Mosmo, H3c13, Prkaa1, Psmb8, Tomm70a, Ncbp1, Atxn2, Spred1, Tbl1xr1, Creb1, Washc5, Rev3l, Klc1, Fam107b, Sh2d3c, Dennd4c, Crot, Pdik1l, Sema7a, Edem2, Pnpla8,
Usp8, Atf7ip, Zap70, Cd2ap, Lamp2, Bcl6, Dcp2, Myb, Dap, Cnbp, Rc3h2, Dock5, Phf20, Cbfb, Gopc, Tacc1, Szrd1, Ckap2l, Rreb1, Nt5c2, Sat1, Tmem230, Adnp, Tigd2, Foxp1,
Spn, Ccdc88c, Ppp4r2, Zcchc24, Senp7, Atf7, Fnbp1, Prkar2a, Ccnt2, Il2rg, Mpp1, Tmem70, Actn1, Ppm1k, Cd72, Vezf1, Nagk, Psma1, Ggta1, Gm8369, Edem1, Gid4, Ptpn2, Wac, Atp2b1,
Vdac2, Son, Afg2a, Oxsr1, Nup210, Arl8a, Ccng1, Dync1h1, Dot1l, Pip4p2, Pnisr, Kansl1, Ube3a, Kmt2e, Pbxip1, H2az2, Traf7, Phc3, Pum2, Ubap2l, Spin1, Inpp4b, Iars2, U2surp, Atg3,
Casp2, Kdm7a, Mmd, Apaf1, Nf1, Efcab14, Snrnp200, Pten, Luzp1, Xrn1, Blcap, Lin54, Gcc2, Srgap2, Slc17a9, Ints12, Crim1, Ankrd44, Irf2bpl, Cux1, Tpst1, Tnrc6b, Zfp36l1, Trip11, Cul1,
Rab33b, Stk38l, Ell2, Agbl5, Cops6, Lgmn, Acbd3, Tfam, Dock10, Zfp763, Rfc1, Slfn8, Kif2c, Setd5, R3hdm1, Sacs, Phf13, Tpp2, Ncapg2, Abca3, Adnp2, Syncrip, Plaa, Atad1, Hexa,
Mcrip1, Tax1bp1, Med13, Rab5c, Slc12a6, Zswim4, Top1, Spred2, Tbc1d17, Taok1, Setd7, Lcorl, Ash1l, Stk17b, Nin, Rasa1, Mios, Ddx3y, Mknk2, Tcf25

Targets supported by HITS-CLIP, Microarrays (1):
Zfp292

Targets supported by Microarrays (18):
- Lzts3 (leucine zipper, putative tumor suppressor family member 3)
- Selenop (selenoprotein P)
- Smpd3 (sphingomyelin phosphodiesterase 3, neutral)
- Cdk19 (cyclin dependent kinase 19)
- Ano1 (anoctamin 1, calcium activated chloride channel)
- Prl2c5 (prolactin family 2, subfamily c, member 5)
- Zranb2 (zinc finger, RAN-binding domain containing 2)
- Sfmbt1 (Scm-like with four mbt domains 1)
- Lpin2 (lipin 2)
- Crb2 (crumbs family member 2)
- Slc45a4 (solute carrier family 45, member 4)
- Gata3un (Gata3 upstream neighbor)
- Prl2c1 (Prolactin family 2, subfamily c, member 1)
- Tmem245 (transmembrane protein 245)
- Eya4 (EYA transcriptional coactivator and phosphatase 4)
- Ankrd12 (ankyrin repeat domain 12)
- Cplx2 (complexin 2)
- Cpeb1 (cytoplasmic polyadenylation element binding protein 1)

microRNA: mmu-miR-467c-5p
